# huvec

Organism: Homo sapiens
Source: Harmonizome dataset GeneRIF Biological Term Annotations
Set type: biological term
Association: gene-biological term associations from literature-supported statements describing functions of genes
Measurement: association by literature curation

A convenient source of human endothelial cells are those that line the large vein in the umbilical cord which is usually discarded together with the placenta after childbirth. The cells can be removed as a fairly pure suspension by mild enzymatic treatment of the vein followed by some mechanical distraction and will grow relatively easily in culture, retaining their differentiated characteristics for several passages. (BRENDA Tissue and Enzyme Source Ontology, BTO_0001949)

Genes (124):
ADIPOQ, ADM2, ADORA2B, ADRB2, AGT, AKT1, ALOX5, ANXA2, APP, ATP5MK, BCL2, CASP3, CASP8, CCL19, CCL2, CCR7, CDH13, CDH2, CDH5, CDKN1A, CEBPB, CFLAR, CR1, CREG1, CSF1,
CXCL1, CXCL12, CXCL16, CXCL5, CXCL6, CXCL8, CXCR2, CXCR4, CYP26A1, DLL4, DNMT1, F11, F2R, F2RL1, F3, F8, FBLN7, FGF16, GJA1, GNAQ, GP6, HIF1A, HMGB1, HMOX1, HSD17B2,
HSPD1, ICAM1, IFI16, IL6, INS, ITGAV, ITGAX, ITGB1, KDR, KITLG, KNDC1, KNG1, KRT15, LEP, LTB4R, LTBR, MAPK1, MAPK14, MAPK3, MAPK8, MIR155, MIR29A, MIR92A1, MME, MMP10,
MMP13, MMP2, MMP3, MMP9, MX1, NFE2L2, NFKB1, NOS1, NOS2, NOS3, NOTCH1, NOX1, NQO1, NT5E, P2RX4, P2RX6, PARG, PGF, PHPT1, PLAU, PLAUR, PRG4, PROC, PROCR, PTGIS,
PTGS2, PTH, RAC1, RAPGEF3, RCAN3, RHOA, SELE, SERPINE1, SERPING1, SLC29A1, SMAD2, ST8SIA2, ST8SIA4, TGFBR2, TGM1, TNF, TNFRSF11B, TNFSF10, TP53, TP63, UCP2, VCAM1, VEGFA, VWF
